Organism: Homo sapiens
Source: Probes & Drugs

Targets (14):
- CHRM3 (cholinergic receptor muscarinic 3): biochemical pActivity 5.96
- ADRA1B (adrenoceptor alpha 1B): biochemical pActivity 5.37
- HRH3 (histamine receptor H3): biochemical pActivity 5.78
- HTR2B (5-hydroxytryptamine receptor 2B): biochemical pActivity 5.54
- CHRM4 (cholinergic receptor muscarinic 4): biochemical pActivity 5.59
- ADRA2C (adrenoceptor alpha 2C): biochemical pActivity 6.0
- DRD3 (dopamine receptor D3): biochemical pActivity 5.2
- DRD4 (dopamine receptor D4): biochemical pActivity 5.9
- HTR1D (5-hydroxytryptamine receptor 1D): biochemical pActivity 5.25
- HTR3A (5-hydroxytryptamine receptor 3A): biochemical pActivity 5.46
- SIGMAR1 (sigma receptor chaperone 1): biochemical pActivity 6.68
- HTR4 (5-hydroxytryptamine receptor 4): biochemical pActivity 9.13; cellular pActivity 8.62
- ADRB1 (adrenoceptor beta 1): biochemical pActivity 5.36
- CHRM5 (cholinergic receptor muscarinic 5): biochemical pActivity 5.39

Compound: CHEMBL1258452
